Organism: Homo sapiens
Source: Harmonizome
Chemical ligand-receptor interactions curated by experts

Ro67-7476: GRM1
compound 29a [PMID:21444206]: GPR119
alitretinoin: RARA, RARB, RARG, RXRA, RXRG, VKORC1
MRS2298: P2RY1
FK-480: CCKAR
sermorelin: GHRHR
syn-BrP-LPA: LPAR1
noradrenaline: ADRB1, ADRB2, DRD1, DRD5
  A catecholamine in which C-1 of the aminoethyl side-chain is hydroxy-substituted. (Chemical Entities of Biological Interest Ontology, CHEBI_33569)
gemcitabine: RRM1, RRM2
  A 2'-deoxycytidine having geminal fluoro substituents in the 2'-position. An inhibitor of ribonucleotide reductase, gemcitabine is used in the treatment of various carcinomas, particularly non-small cell lung cancer, pancreatic cancer, bladder cancer and breast cancer. (Chemical Entities of Biological Interest Ontology, CHEBI_175901)
dihydromorphine: OPRD1, OPRK1, OPRM1
  A morphinane alkaloid that has formula C17H21NO3. (Chemical Entities of Biological Interest Ontology, CHEBI_4575)
phlorizin: SLC5A11, SLC5A3
  An aryl beta-D-glucoside that is phloretin attached to a beta-D-glucopyranosyl residue at position 2' via a glycosidic linkage. (Chemical Entities of Biological Interest Ontology, CHEBI_8113)
crofelemer: ANO1, CFTR
exemestane: CYP19A1
  A 17-oxo steroid that is androsta-1,4-diene-3,17-dione in which the hydrogens at position 6 are replaced by a double bond to a methylene group. A selective inhibitor of the aromatase (oestrogen synthase) system, it is used in the treatment of advanced breast cancer. (Chemical Entities of Biological Interest Ontology, CHEBI_4953)
paracetamol: PTGS1, PTGS2
  A phenol which has an acetamido substituent located para to the phenolic -OH group. (Chemical Entities of Biological Interest Ontology, CHEBI_46195)
compound 11c [PMID:17929793]: GRM1
beraprost: PTGIR
HU-308: CNR2, GLRA1, GLRA2, GLRA3
ρ-Da1a: ADRA1A
D-kynurenine: HCAR3
ticagrelor: P2RY12
ONO-AP-324: PTGER3
1'-acetoxychavicol acetate: TRPA1
  An acetate ester that is chavicol acetate substituted by an acetoxy group at position 1'. (Chemical Entities of Biological Interest Ontology, CHEBI_469)
(3R)-6-{[2-(4-fluorophenyl)-4-(propan-2-yl)quinolin-3-yl]oxy}-3 5-dihydroxyhexanoate: HMGCR
15S-HPETE: TRPV1
  The (S)-enantiomer of 15-HPETE. (Chemical Entities of Biological Interest Ontology, CHEBI_15628)
decanoic acid: GPR84
BMS 181 101: HTR1B
SNX482: CACNA1E
fexofenadine: HRH1
  A piperidine-based anti-histamine compound. (Chemical Entities of Biological Interest Ontology, CHEBI_5050)
triazine compound PC10: PROKR1, PROKR2
kisspeptin-9: KISS1R

Collection: Guide to Pharmacology Chemical Ligands of Receptors
